Organism: Drosophila melanogaster
Source: Alliance of Genome Resources curated wild-type expression

Genes expressed here (3):
- acj6 (abnormal chemosensory jump 6): (adult stage, in situ reporter) PMID:32314735
- kn (knot): (adult stage, in situ reporter) PMID:32314735
- Lim3 (Lim3): (adult stage, in situ reporter) PMID:32314735

Structure: hemilineage 8B secondary neuron
Any hemilineage B (Notch OFF) neuron that develops from neuroblast NB3-3 during the postembryonic phase of neurogenesis. In the adult, these neurons are cholinergic (Lacin et al., 2019).
Identifier: FBbt:00051468
Synonyms: hemilineage 8B larval-born neuron; hemilineage 8B postembryonic neuron; hemilineage 8B secondary neuron; NB3-3 hemilineage B larval-born neuron; NB3-3 hemilineage B postembryonic neuron; NB3-3 hemilineage B secondary neuron
Parent terms: is a lineage 8 secondary neuron; is a Notch OFF hemilineage secondary neuron
